microRNA set: Sdc4
Species: Mus musculus
Database: miEAA, NPInter mature

microRNAs (18):
mmu-miR-130a-3p, mmu-miR-130b-3p, mmu-miR-130c, mmu-miR-134-5p, mmu-miR-199a-3p, mmu-miR-199b-3p, mmu-miR-301a-3p, mmu-miR-301b-3p, mmu-miR-34b-3p, mmu-miR-471-5p, mmu-miR-6240, mmu-miR-6341, mmu-miR-6389, mmu-miR-669n, mmu-miR-719, mmu-miR-721, mmu-miR-7a-1-3p, mmu-miR-7b-5p
